ABC-type vitamin B12 transporter activity
Homo sapiens, Gene Ontology annotations

Enables the transfer of a solute or solutes from one side of a membrane to the other according to the reaction: vitamin B12(out) + ATP + H2O = ADP + an vitamin B12(in) + H+ + phosphate. Vitamin B12 is alkylcob(III)alamin.

Identifier: GO:0015420
Synonyms: ATP-dependent vitamin B12 transmembrane transporter activity; ATPase-coupled cobalamin transmembrane transporter activity; cobalamin ABC transporter; vitamin B12 ABC transporter activity
Parent terms: is a vitamin transmembrane transporter activity; is a ABC-type transporter activity
Aspect: molecular function
Evidence codes: EXP inferred from experiment; IDA direct assay; IEA electronic annotation; IMP mutant phenotype

Genes annotated directly (3):
- LMBRD1 (LMBR1 domain containing 1): enables, IDA PMID:33845046
- ABCD4 (ATP binding cassette subfamily D member 4): enables, EXP PMID:33845046; IDA PMID:33845046; IDA (part of cobalamin metabolic process; occurs in lysosomal membrane) PMID:33845046; IMP PMID:33845046; 1 more
- ABCC1 (ATP binding cassette subfamily C member 1 (ABCC1 blood group)): enables, EXP PMID:21511966; EXP PMID:22547309; IEA
